Organism: Xenopus laevis
Source: Gene Ontology annotations
Aspect: biological process
Evidence codes: IEA electronic annotation; ISS sequence or structural similarity

Genes annotated directly (3):
- ifi35.L (interferon induced protein 35 L homeolog): acts upstream of or within, IEA
- n4bp1.L (nedd4 binding protein 1 L homeolog): acts upstream of or within, ISS
- samhd1.L (SAM domain and HD domain 1 L homeolog): acts upstream of or within, ISS

Further genes annotated to more specific terms (42):
fucolectin-e.S, traf3.L, tlr5.L, brcc3.L, myd88.S, xiap.L, ripk2.L, tbk1.L, fucol-e.2.S, spsb3.L, tlr1.L, ripk2.S, tasl.L, XB5899881.L, tifa.S, parp1.L, XB5953580.L, tlr2.S, lats2.S, ikbke.L, XB5774338.L, slc15a4.L, sarm1.S, csnk1a1.L, tlr7.L,
abhd8.L, mapk8.L, tlr6.L, XB5776174.L, lats2.L, unc93b1.L, XB5776174.S, lgr4.S, myd88.L, otud4.S, tasl.S, ptx.S, ikbke.S, cptp.L, gpatch3.L, traf3.S, sarm1.L

GO term: regulation of innate immune response
Any process that modulates the frequency, rate or extent of the innate immune response, the organism's first line of defense against infection.
Identifier: GO:0045088
Parent terms: is a regulation of response to biotic stimulus; is a regulation of defense response; is a regulation of response to external stimulus; is a regulation of immune response
Regulates: regulates innate immune response
Child terms with annotated genes: regulation of complement activation, lectin pathway (6); positive regulation of innate immune response (22); negative regulation of innate immune response (2); regulation of type I interferon-mediated signaling pathway (1); regulation of pattern recognition receptor signaling pathway (18)
